microRNA set: maintenance of cell number (GO:0098727)
Species: Mus musculus
Database: miEAA, GO Annotations indirect mature

microRNAs (8):
- mmu-miR-1192
- mmu-miR-181a-5p
- mmu-miR-22-3p
- mmu-miR-223-3p
- mmu-miR-3065-5p
- mmu-miR-466l-3p
- mmu-miR-495-3p
- mmu-miR-9-5p
